decreased DNA content in spore
Schizosaccharomyces pombe, PomBase single-locus phenotype annotations

A cell phenotype in which the total amount of DNA in a spore is lower than normal.

Identifier: FYPO:0006673
Synonyms: decreased DNA level in spore; DNA content decreased in spore; reduced DNA content in spore; spores with less than 1C DNA content
Parent terms: is a altered DNA level

Genes whose perturbation gives this phenotype (1):
- shk2 (PAK-like kinase Shk2): shk2delta (deletion, Flow cytometry data) PMID:30089908
